microRNA set: detection of gravity (GO:0009590)
Species: Mus musculus
Database: miEAA, GO Annotations indirect mature

microRNAs (4):
mmu-miR-1906, mmu-miR-214-3p, mmu-miR-3473c, mmu-miR-761
